USP36 (Homo sapiens): relations recorded in curated interaction databases

USP36 interacts with ADARB1 (BioGRID) [PMID 32433965]; AIF1 (BioGRID) [PMID 33961781]; ALKBH5 (BioGRID) [PMID 36239338]; ANAPC15 (BioGRID) [PMID 33961781]; ANKRD52 (IntAct/BioGRID) [PMID 19615732]; ANOS1 (BioGRID) [PMID 33961781]; APEX1 (BioGRID) [PMID 34079125]; ARL4D (BioGRID) [PMID 35844135]; BACE2 (BioGRID) [PMID 33961781]; BRPF3 (BioGRID) [PMID 31753913]; CDC14B (IntAct/BioGRID) [PMID 27880917]; CELSR2 (IntAct/BioGRID) [PMID 26186194, 28514442, 33961781]; CENPA (BioGRID) [PMID 34079125]; CEP164 (IntAct/BioGRID) [PMID 26638075]; CEP63 (BioGRID) [PMID 35989368]; CFAP141 (BioGRID) [PMID 33961781]; CHD3 (BioGRID) [PMID 28977666]; CHD4 (IntAct/BioGRID) [PMID 19615732, 28977666]; COX8A (BioGRID) [PMID 34079125]; CTCFL (BioGRID) [PMID 33961781]; CTNNB1 (BioGRID) [PMID 30323974]; CYCS (BioGRID) [PMID 33961781]; DCAF4 (BioGRID) [PMID 37689310]; DDX23 (BioGRID) [PMID 34079125]; DDX41 (IntAct/BioGRID) [PMID 19615732].
USP36 interacts with DGCR8 (BioGRID) [PMID 34188037]; DHX33 (IntAct/BioGRID) [PMID 19615732, 26186194, 28514442, 33961781, 35271311]; DHX40 (BioGRID) [PMID 34079125]; DKC1 (BioGRID) [PMID 33852194]; DOCK4 (BioGRID) [PMID 33968925]; EED (BioGRID) [PMID 37689310]; EHHADH (BioGRID) [PMID 33961781]; EIF6 (BioGRID) [PMID 34079125]; ESR1 (IntAct/BioGRID) [PMID 31527615]; ESR2 (BioGRID) [PMID 29509190]; EZH2 (BioGRID) [PMID 31434700]; FANCI (IntAct/BioGRID) [PMID 19615732]; FBL (IntAct/BioGRID) [PMID 29568061, 33852194, 34079125]; FBXW7 (BioGRID) [PMID 25775507]; FGFBP1 (BioGRID) [PMID 33961781]; FOXA1 (BioGRID) [PMID 27926873]; GAGE2D (BioGRID) [PMID 33961781]; GAGE8 (BioGRID) [PMID 33961781]; GAR1 (BioGRID) [PMID 33852194]; GNL2 (IntAct/BioGRID) [PMID 19615732, 33961781]; H2AJ (BioGRID) [PMID 33961781]; H2BC3 (BioGRID) [PMID 29274341]; H4C1 (BioGRID) [PMID 30804502]; H4C11 (BioGRID) [PMID 30804502]; H4C12 (BioGRID) [PMID 30804502].
USP36 interacts with H4C13 (BioGRID) [PMID 30804502]; H4C14 (BioGRID) [PMID 30804502]; H4C15 (BioGRID) [PMID 30804502]; H4C16 (BioGRID) [PMID 30804502]; H4C2 (BioGRID) [PMID 30804502]; H4C3 (BioGRID) [PMID 30804502]; H4C4 (BioGRID) [PMID 30804502]; H4C5 (BioGRID) [PMID 30804502]; H4C6 (BioGRID) [PMID 30804502]; H4C8 (BioGRID) [PMID 30804502]; H4C9 (BioGRID) [PMID 30804502]; HNF4A (BIND) [PMID 14988562]; HNRNPU (IntAct/BioGRID) [PMID 26496610]; HSPA2 (BioGRID) [PMID 33961781]; HSPA8 (BioGRID) [PMID 33961781]; IFI16 (BioGRID) [PMID 25693804]; IFI27L1 (BioGRID) [PMID 33961781]; IFRD2 (IntAct/BioGRID) [PMID 19615732]; ILF3 (BioGRID) [PMID 29395067]; KCNK3 (IntAct) [PMID 36012204]; KIAA0232 (IntAct/BioGRID) [PMID 26186194, 28514442, 33961781]; KIF14 (BioGRID) [PMID 31586073]; LDLRAD1 (BioGRID) [PMID 33961781]; LIN28B (IntAct/BioGRID) [PMID 19615732]; LINC02910 (BioGRID) [PMID 33961781].
USP36 interacts with MAGEB2 (BioGRID) [PMID 33961781]; MIR128-1 (BioGRID) [PMID 28431233]; MIR138-2 (BioGRID) [PMID 28431233]; MIR15B (BioGRID) [PMID 28431233]; MIR16-1 (BioGRID) [PMID 28431233]; MIR17 (BioGRID) [PMID 28431233]; MIR19B2 (BioGRID) [PMID 28431233]; MIR21 (BioGRID) [PMID 28431233]; MIR29A (BioGRID) [PMID 28431233]; MIR29C (BioGRID) [PMID 28431233]; MIR34B (BioGRID) [PMID 28431233]; MKI67 (IntAct/BioGRID) [PMID 26949251]; MNDA (IntAct/BioGRID) [PMID 25665578]; MPND (IntAct/BioGRID) [PMID 19615732]; MYC (IntAct/BioGRID) [PMID 21150319, 25775507, 29467282, 36424410]; MYCN (BioGRID) [PMID 35013218]; NAA40 (BioGRID) [PMID 33916271]; NDC80 (BioGRID) [PMID 33961781]; NEDD4 (BioGRID) [PMID 27445338]; NHP2 (BioGRID) [PMID 33852194]; NIFK (BioGRID) [PMID 34079125]; NLE1 (BioGRID) [PMID 37689310]; NOP10 (BioGRID) [PMID 33852194]; NOP56 (BioGRID) [PMID 33852194, 34079125]; NOP58 (BioGRID) [PMID 33852194].
USP36 interacts with NPM1 (IntAct/BioGRID) [PMID 19679658, 26186194, 28514442, 33961781]; NPM3 (BioGRID) [PMID 33961781]; NT5E (IntAct/BioGRID) [PMID 26186194, 28514442, 33961781]; NTRK1 (BioGRID) [PMID 27445338]; NUDCD1 (IntAct/BioGRID) [PMID 19615732]; NUP43 (BioGRID) [PMID 37689310]; NUP85 (IntAct/BioGRID) [PMID 19615732]; PARP1 (IntAct/BioGRID) [PMID 19615732, 34079125]; PINK1 (BioGRID) [PMID 31300519]; PJA1 (BioGRID) [PMID 26186194]; POLR1E (BioGRID) [PMID 34079125]; POLR1G (BioGRID) [PMID 34079125]; PPM1G (IntAct/BioGRID) [PMID 19615732]; PPP6R3 (IntAct/BioGRID) [PMID 19615732]; PRIMPOL (BioGRID) [PMID 33237263]; PSENEN (BioGRID) [PMID 33961781]; PTBP1 (BioGRID) [PMID 35964538]; PTGES3 (BioGRID) [PMID 33961781]; PWP2 (IntAct/BioGRID) [PMID 19615732]; RARA (BioGRID) [PMID 19679658, 26186194, 28514442, 33961781]; RBBP5 (BioGRID) [PMID 37689310]; RIGI (BioGRID) [PMID 32513696]; RND1 (BioGRID) [PMID 31871319]; RND2 (BioGRID) [PMID 31871319]; RNF145 (BioGRID) [PMID 33961781].
USP36 interacts with RPL10 (IntAct/BioGRID) [PMID 26496610]; RPL31 (BioGRID) [PMID 34079125]; RPS24 (BioGRID) [PMID 34079125]; RPS6 (IntAct/BioGRID) [PMID 29568061, 34079125]; SAA1 (BioGRID) [PMID 33961781]; SHPRH (IntAct/BioGRID) [PMID 19615732]; SLX4 (BioGRID) [PMID 37071664]; SMC5 (IntAct) [PMID 36373674]; SNAI1 (BioGRID) [PMID 31911859]; SNIP1 (BioGRID) [PMID 30404004]; SNRNP40 (BioGRID) [PMID 37689310]; SNU13 (BioGRID) [PMID 33852194]; SOD2 (BioGRID) [PMID 21268071]; SRPK2 (BioGRID) [PMID 26167880]; STAU1 (BioGRID) [PMID 30948266, 36232890]; STK25 (IntAct/BioGRID) [PMID 19615732]; SUMO2 (BioGRID) [PMID 33852194]; TAFAZZIN (BioGRID) [PMID 35820928]; TBL3 (IntAct/BioGRID) [PMID 19615732]; TMEM104 (IntAct/BioGRID) [PMID 19615732]; TMEM31 (BioGRID) [PMID 33961781]; TRIM25 (BioGRID) [PMID 29117863]; TRIM26 (BioGRID) [PMID 23105109]; TRIM50 (BioGRID) [PMID 28431233]; TUBA8 (BioGRID) [PMID 33961781].
USP36 interacts with UBC (BioGRID) [PMID 29576527, 33141564]; UBE2I (BioGRID) [PMID 33852194]; UTP14A (BioGRID) [PMID 30343112]; UTP18 (IntAct/BioGRID) [PMID 19615732]; UTP4 (BioGRID) [PMID 34079125]; VIRMA (BioGRID) [PMID 29507755]; WDR3 (IntAct/BioGRID) [PMID 19615732]; WDR36 (IntAct/BioGRID) [PMID 19615732]; WDR5 (BioGRID) [PMID 33022573]; ZBTB44 (BioGRID) [PMID 33961781]; ZNF330 (BioGRID) [PMID 34079125]; ZNF467 (BioGRID) [PMID 33961781]; ZRANB1 (BioGRID) [PMID 35944360].